# Disorder Of Electrolytes

Organism: Homo sapiens
Source: Harmonizome dataset DisGeNET Gene-Disease Associations
Set type: disease
Association: gene-disease associations curated from genetic association studies
Measurement: genetic association by data aggregation from genome-wide association and other genetic association studies

Genes (8):
ALB AVP CAD KCNQ2 REN SCN1A SCN5A STX2

Link: https://www.disgenet.org/browser/0/1/0/C1704431
